Organism: Homo sapiens
Source: HGNC gene groups

Members (7):
- DSC1 (desmocollin 1)
- DSC2 (desmocollin 2)
- DSC3 (desmocollin 3)
- DSG1 (desmoglein 1)
- DSG2 (desmoglein 2)
- DSG3 (desmoglein 3)
- DSG4 (desmoglein 4)

Gene group: Desmosomal cadherins (DSC, DSG)
The desmosomal cadherins, desmogleins (Dsgs) and desmocollins (Dscs), are transmembrane molecules that mediate adhesion through their extracellular domains and serve as a scaffold for assembly of the desmosomal plaque through their cytoplasmic domains. References: PMID:23891292, PMID:28268172.
Identifier: HGNC group 1188
Parent terms: subgroup of Major cadherins (CDH)
